Organism: Rattus norvegicus
Source: miEAA, miRWalk GO mature

microRNAs (1):
- rno-miR-384-5p

microRNA set: GO0016773 phosphotransferase activity alcohol group as acceptor
